Organism: Rattus norvegicus
Source: Gene Ontology annotations
Aspect: molecular function
Evidence codes: IEA electronic annotation; ISO sequence orthology; ISS sequence or structural similarity

Genes annotated directly (1):
- Prdm9 (PR/SET domain 9): enables, IEA; ISS; ISO

Genes annotated directly: enables, ISO (4):
Setdb1, Suv39h2, Ehmt1, Suv39h1

GO term: histone H3K9 trimethyltransferase activity
Catalysis of the reaction: L-lysyl9-[histone H3] + 3 S-adenosyl-L-methionine = 3 H+ + N6,N6,N6-trimethyl-L-lysyl9-[histone H3] + 3 S-adenosyl-L-homocysteine. This reaction is the successive addition of three methyl groups to the unmethylated lysine residue at position 9 of histone H3, producing histone H3K9me3.
Identifier: GO:0140949
Synonyms: histone H3K9 mono/di/trimethylase activity; histone H3K9 trimethylase activity; histone lysine N-trimethyltransferase activity (H3-K9 specific)
Parent terms: is a histone H3K9 methyltransferase activity
